Lacticaseibacillus casei: curated Gene Ontology annotations
Source: UniProt-GOA
Evidence codes: EXP inferred from experiment; IDA direct assay; IGI genetic interaction; IMP mutant phenotype

L-lactate dehydrogenase (NAD+) activity (molecular function, GO:0004459)
- ldh (L-lactate dehydrogenase): enables, EXP PMID:14601; enables, EXP PMID:7766183

L-serine O-acetyltransferase activity (molecular function, GO:0009001)
- cysE (Serine O-acetyltransferase): enables, IDA PMID:26790714

homoserine O-succinyltransferase activity (molecular function, GO:0008899)
- cysE: NOT enables, IDA PMID:26790714

short-chain carboxylesterase activity (molecular function, GO:0034338)
- estI (triacylglycerol lipase): enables, IDA PMID:15184114

tetrahydrofolylpolyglutamate synthase activity (molecular function, GO:0004326)
- fpgS (Folylpolyglutamate synthase): enables, EXP PMID:6138353

L-cysteine biosynthetic process (biological process, GO:0019344)
- cysE: involved in, IGI with UniProtKB:P0A9D4 PMID:26790714

carbohydrate phosphorylation (biological process, GO:0046835)
- lacE (PTS system lactose-specific EIICB component): involved in, IMP PMID:2125053

phosphorylation (biological process, GO:0016310)
- lacE: involved in, IMP PMID:2125053
